Organism: Mus musculus
Source: miEAA, miRTarBase mature

microRNAs (4):
- mmu-miR-362-5p
- mmu-miR-3473d
- mmu-miR-190a-5p
- mmu-miR-674-5p

microRNA set: Pcsk6
